Disease: Pitt-Hopkins syndrome
Species: Drosophila melanogaster
Database: Alliance of Genome Resources disease annotations
Description: A syndrome characterized by intellectual disability and developmental delay, breathing problems, recurrent seizures, and distinctive facial features and that has material basis in heterozygous de novo mutations in the TCF4 gene in chromosome 18q21.
Identifier: DOID:0060488
Synonyms: PTHS; severe epileptic encephalopathy, with autonomic dysfunction; syndromal mental retardation, with intermittent hyperventilation
Parent terms: is a autosomal dominant disease; is a intellectual disability; is a epilepsy; is a syndrome; is a Hyperventilation
Child terms with annotated genes: cortical dysplasia-focal epilepsy syndrome (1); Pitt-Hopkins-like syndrome 2 (1)
Evidence codes: IEA electronic annotation

Associated genes (1):
- da (daughterless): implicated, CEA (P{UAS-da.R566L}unspecified) PMID:26621827; CEA (P{UAS-da.R564H}unspecified) PMID:26621827; CEA (P{KK104800}unspecified) PMID:32641419; 3 more | implicated via orthology, IEA based on TCF4 (Hsa), Tcf4 (Mmu), tcf4 (Dre)

Further genes annotated to more specific terms (2):
Nrx-1, Nrx-IV
